microRNA set: AT4G21650
Species: Arabidopsis thaliana
Database: miEAA, NPInter mature

microRNAs (1):
ath-miR1888b
